Transcription factor: ZNF26 (zinc finger protein 26)
Species: Homo sapiens
Database: ChEA3 tissue library, hematopoietic
Content: genes co-expressed with the factor in samples of this tissue

Co-expressed genes (300):
TRAV11, RHBDL2, OR4A9P, RP11-424I3.1, RP11-47G4.1, RP11-983C2.1, CTD-3020H12.3, RP11-529P9.1, RP1-85D24.4, RP11-358N4.5, RP11-529A4.9, HPRT1P3, RP11-646E18.3, OR7E97P, IL25, PGBD4P2, F11, OR4D6, UBTFL2, CTA-85E5.7, AC005176.3, MKRN6P, AL050303.11, PHB2P1, RP11-164A6.1,
IFNL4P1, RP3-407E4.3, SNURFL, PPP1R26P2, CKBP1, SLCO1B1, FMO2, IFNL3, SNX33P1, AC016908.1, RP11-69H7.4, CTD-2144E22.11, SSU72L2, KDELR3, CLEC4GP1, OR4Q3, MTND1P30, RP11-339A11.1, FAM166AP6, OR11H5P, OOEP, RIMS1, MTATP6P17, SLC22A2, OR7E22P,
RP5-1136G13.1, POU4F3, RP11-510P12.1, RP11-530I17.2, RP1-69B13.2, AC112229.6, MAS1LP2, RP11-640M9.4, RP11-91K8.4, BNIP3P4, RCC2P8, RP11-692E14.1, CASP8, OR6Y1, MOG, RP11-109E12.4, OR11H6, POU5F2, RP11-46D6.4, ZBTB46, CCDC122, RP11-50I19.1, ACTN4P2, BMP6P1, H3P26,
SPANXN5, PEX11A, KRT18P11, RP11-768G3.1, GTF2H2B, LARGE1, VN1R3, COMMD4, MTCO1P54, WFDC5, GSTA5, RAD9B, CDC14C, FOXD4L4, IGFL3, AL360294.1, EIF3EP2, INTS6P1, RFX1, KRT32, AC130709.1, USP12PX, RP11-68E19.1, TRIM49D2, IGBP1P4,
POLE2, TRIM60, AC002519.6, AC010980.2, AKAP4, RP4-725K1.1, RP11-713P14.1, RGS8, GTF2IP7, RP11-478B9.3, CTB-52I2.4, RP11-440D17.2, INHBC, C1DP3, CETN1, AC006326.3, RP11-578F21.3, CTF2P, CTBP2P7, PATE4, FXYD6P2, PRDM5, NIFKP1, SPRED3, SYNPR,
CH507-210P18.3, OR11I1P, TIGD1, GTSE1, AP002962.1, GRID2IP, IFNL2, KLHDC4, MTND6P16, S1PR2, CTD-2619J13.1, TEX38, GSTA2, NEO1, GPR137C, MAEL, IHH, PEX26, SDHCP4, KNG1, AC008265.2, H6PD, RP11-730A19.5, PPP1R13L, IMMTP1,
GTF2A1L, ZNF37BP, CCDC159, RP11-471B18.1, DHRS7, BRIP1, TIAM1, ZNF480, ZNF99, GPR37L1, SLC30A4, RP11-534P19.1, MTND2P12, CSTPP1, SRCIN1, CFAP70, RASEF, CNN1, FAM114A1, COPS7B, SLC36A3, RP11-707G14.8, FCRL5, DRD5P1, RP11-804M7.1,
ANKRD30B, CFAP251, CTD-2114J12.1, TMEM236, RP11-169L17.3, SYT5, PDCD6IPP2, CAPS, FBXO48, CP, FBLIM1, WHAMMP2, TOPORSLP, VN2R17P, SLC25A16, RP11-1223D19.5, PGBD4, RP11-12A20.7, USP8, ABCC10, CLN6, NCMAP, SLC35E3, ADGRE1, LHX9,
PMS1, CIMIP5, RP11-597A11.4, KLLN, TSLIG3C, AC133644.3, RP11-529J17.1, ZNF383, BRCA2, SYTL2, ERICH5, LSM3P5, IZUMO2, DENND2C, XRCC6P1, ZIM3, OR52Y1P, CA15P1, AP4S1, RP11-166N6.3, FUT2, ARK2C, BTBD9, AC000095.9, SLC2A3P4,
LRRTM4, AMN1, GEMIN6, ADGRG2, SRARP, ACADL, OR7E24, HNRNPA1P54, FAM153B, AC007383.6, CACNA1A, RP11-1079K10.1, IL23R, TRIM49, SCN3B, HMGN1P17, ADAMTS4, REEP2, DUX4L9, DSG1, FOXP1, RP11-1348G14.1, KLF2P1, IGHVII-30-43, ZNF556,
ACTR3B, ARMC9, ZNF554, RP11-111M22.2, AC006509.7, SMG1P3, KCNG3, ZNF599, C6, AKAIN1, GTPBP10, DAPK2, PABPC1P7, HMCN2, SSTR2, TSPAN10, MGAT4C, CCL20, PLCE1, FGF13, COMMD10, IL17RC, MARCKSL1P2, PIF1, TTLL7,
SFI1, PDZRN3, EYA1, INTU, BTBD7P1, FRMD1, GSTT4, RP11-44M6.3, RHBG, OR52J1P, BCAS3, GP6, SLC67A1, P2RX3, RP11-217O12.1, RPH3A, HOMER2, FITM2, CA5A, GTF2IRD1, RP11-113I24.1, SCIN, PAWR, RBM22P2, NME7
